Gene set: Hemoglobin C disease
Species: Homo sapiens
Database: Enrichr library Rare Diseases AutoRIF Gene Lists
Set type: genes associated with a disease
Resource: https://amp.pharm.mssm.edu/geneshot/

Genes (41):
ABO ARC BCL6 BOLL C3 CA2 CAD CD40LG CIC CIT CLC CXCL1 CXCL10 CXCR1 ECD FEV G6PD HBA1 HBA2 HBB HBD HLA-A ICAM1 IL1RAP KY
LAT MAG MAL MARS1 MTHFR NOS3 PIEZO1 PIP POLE RAN SCD TERT TLR3 TNF TNFRSF14 TNFSF14
